Organism: Homo sapiens
Source: Enrichr library Orphanet Augmented 2021
Set type: genes associated with a disease
Resource: http://www.orphadata.org/

Genes (101):
SLC44A3, TCIM, LTBP1, INHBB, RARRES2, SLC22A23, PKDCC, TRPM4, TST, PDZK1IP1, ATP9A, CYP4F12, SLPI, COBLL1, LMOD1, KRT19, PLSCR4, CMBL, SPDEF, PCDH1, MANSC1, FZD4, HMGCS2, KIF13A, SH3BGRL2,
ALPL, GSTA1, PARD3B, ERBB2, PLEKHA6, NFIA, TMPRSS2, TSPAN8, RAI2, ASS1, CDC42EP4, TMT1A, CLU, LAMB2, DSP, C11orf52, CTDSPL, MTARC1, IGFBP5, MTARC2, MYH14, FMOD, SELENBP1, ADH1C, KREMEN1,
GPRC5C, SLC2A10, CA4, EPHX1, SLCO2A1, CTTN, TLCD4, CAPN9, TSPAN9, AGR2, DMTN, NHERF2, SMOC2, TCEA3, EFNA1, ACOX2, ABCC6P1, THNSL2, CLDN3, MIMS2, SLC44A4, TNS1, AQP1, GNA14, SOD3,
ADRA2A, ARHGEF10L, SELENOP, LDHD, ACE2, ARHGEF37, EMP2, RHOB, PPL, ACSS3, TPPP3, MAOA, MAL2, THRB, TFF3, FAXDC2, ABCC6P2, COBL, PBX1, PDK4, SERPING1, BCAM, PLA2G2A, CAPN13, TMEM125,
AZGP1

Gene set: Autosomal recessive extra-oral halitosis ORPHA:562538
